ZNF827 (zinc finger protein 827)
Homo sapiens, ChEA3 tissue library, other lower GI

Content: genes co-expressed with the factor in samples of this tissue

Co-expressed genes (300):
NEO1, CASK, ZCCHC14, ALDH5A1, DUSP16, CILK1, ANKMY2, NOL4L, DDAH1, THRB, ENC1, MYORG, ARHGAP35, ATRN, FOXA1, PLAGL2, GOLIM4, FZD7, NHSL1, PLA2G12A, MED14, MYH10, ATP9A, IGDCC4, AGO1,
GAB1, ANO6, EML4, HEPH, NFATC2, TSPAN6, GATA6, CRACD, RMND5A, IGSF3, ERLIN2, DENND5B, PARD3B, NCAM1, TCF20, FGFR3, DACH1, GRIK4, IGF2BP1, RAPGEF2, RAVER2, APC, ZSWIM5, GALC, ATP2B1,
ZNF189, LRATD1, ISX, NELL1, LRPPRC, NEDD4L, C2orf72, MPDZ, IGF2BP2, GCNT1, SLC35D1, INSM1, PRDM11, SOX9, EDIL3, CNOT1, CEBPA, NCOA1, GLCE, MACIR, SUSD1, FLRT3, IRF2BP2, SGCD, ADGRB2,
LTA4H, PABPC1, ALDH18A1, NLRP14, DRP2, ADD3, CFTR, KANK4, FCHSD2, TSPAN3, TNS3, SP1, UGT8, VSTM2B, SULT1E1, HNF4A, TRIM24, ANKRD50, BCOR, NR3C1, FOXJ3, ATP8A1, DACT1, AUTS2, PDE3A,
NELL2, OSBP2, VPS35, MTMR4, NPTN, FAT1, EEIG2, CAMK2N1, EIF4B, LRRC8D, SAP30L, REEP1, CRKL, ALS2, ARID1A, MYO7A, NCR3LG1, NEUROD1, FOXP4, PIK3C2B, PIEZO2, RFX7, NBR1, GLS, BRPF3,
SEC24A, FARP2, WIF1, PPP1R12B, SLC18A1, DCAF7, SETBP1, CASR, MEST, PLOD2, PITX2, ATP8B1, TRIM44, FNDC1, CYTH3, SMAD6, KLHL15, RAG1, NYNRIN, SMAD7, BMP2K, PPIP5K1, GALNT1, FOXF2, IGF2BP3,
MARCHF8, SKP2, SYNJ2, FZD5, ARID3A, FZD1, SH3RF1, NSUN7, CCNG1, LRCH1, PTPRK, BIVM-ERCC5, TP53BP2, PAG1, TMEM38B, PAX4, CAMK2D, GAS2L3, SEMA6A, PANK1, TAB2, SATB1, CAMK4, MAN1A1, SCG2,
PPARA, SOX6, BCL2L11, CCDC93, GNG12, CACNA1E, CELF3, CLCN5, PGAP1, KDM3B, TEX2, SEMA6D, CLIC6, CTCF, BMP5, FRZB, NET1, SPRY2, NIPAL1, PLXDC2, GALNT12, ROBO2, RTL9, HS3ST5, PRR5L,
NR2C2, CDK8, EIF4EBP2, VAPB, SESN1, DENND11, RPS6KA3, KLHL23, CHST13, NECTIN3, NMNAT3, SSX2IP, C3orf70, TTC28, OLA1P1, SEC23A, C5, RAB9B, SOS1, CMTM4, CTNNB1, PCSK1, CHGA, SIPA1L1, RCOR1,
CPE, GDNF, SH3BGRL2, MAGI3, ITGA9, MTSS1, RALYL, MYO1B, GALNT8, IPO5, ABCB10, CHRM3, EGF, MB21D2, PANK3, CSDE1, TENM1, ATE1, MYOM3, ITM2C, F2RL1, SIPA1L3, GNS, TCF21, IL22RA1,
SCGN, UBTD2, LIMA1, RAB22A, MAF, SLITRK1, SETD2, VANGL2, WAC, CLDN2, MUC17, FMO1, FAM168B, CMIP, POLA1, SUCLG2, NRP2, HEXB, AJUBA, CEBPG, NADK2, SSTR3, RSPO2, GPRASP2, CAB39,
PPP1R3C, KIF13A, H2AZ2, BRWD3, CTNND2, STX3, SLC27A2, EP300, TBC1D1, PRKG2, SLC7A7, MTMR11, CAND1, ZNF45, ARHGEF9, MUC13, GPC3, PLEKHA6, PDE3B, UNC5CL, CRYBA2, MOB3B, GSK3B, PLD1, CAST
